# pancreatic ductal adenocarcinoma

Organism: Rattus norvegicus
Source: Rat Genome Database disease ontology annotations
Evidence codes: ISO sequence orthology

A pancreatic adenocarcinoma that derives from pancreatic duct cells.

Genes annotated directly (35):
- Agr2 (anterior gradient 2, protein disulphide isomerase family member): ISO PMID:19714807
- Akr7a2 (aldo-keto reductase family 7, member A2): ISO PMID:19077459
- Apc (APC regulator of WNT signaling pathway): ISO from ClinVar
- Brca1 (BRCA1, DNA repair associated): ISO from ClinVar
- Calr (calreticulin): ameliorates, ISO PMID:29072694; ISO PMID:33028359
- Ccnd1 (cyclin D1): ISO PMID:22939953 | severity, ISO PMID:25470788
- Cd59b (CD59b molecule): disease progression, ISO PMID:32663515
- Cdk4 (cyclin-dependent kinase 4): severity, ISO PMID:29735403
- E2f1 (E2F transcription factor 1): ISO PMID:27573434 | severity, ISO PMID:12650514; ISO PMID:17233815
- Foxm1 (forkhead box M1): disease progression, ISO PMID:24859161
- Fubp1 (far upstream element binding protein 1): ISO PMID:32481602
- Glipr2 (GLI pathogenesis-related 2): disease progression, ISO PMID:32663515
- Got1 (glutamic-oxaloacetic transaminase 1): treatment, ISO PMID:23535601
- Hspa8 (heat shock protein family A (Hsp70) member 8): disease progression, ISO PMID:32663515
- Ikbkb (inhibitor of nuclear factor kappa B kinase subunit beta): susceptibility, ISO PMID:22264792
- Kras (KRAS proto-oncogene, GTPase): ISO from ClinVar PMID:28492532
- Mapk8 (mitogen-activated protein kinase 8): disease progression, ISO PMID:23237571 | severity, ISO PMID:28837246
- Mir155 (microRNA 155): disease progression, ISO PMID:28198398
- Mir494 (microRNA 494): ameliorates, ISO PMID:24859161 | disease progression, ISO PMID:24859161
- Pgf (placental growth factor): severity, ISO PMID:26861455
- Pik3cg (phosphatidylinositol-4,5-bisphosphate 3-kinase, catalytic subunit gamma): ISO PMID:20876794
- Pik3r2 (phosphoinositide-3-kinase regulatory subunit 2): severity, ISO PMID:15591514
- Pld1 (phospholipase D1): severity, ISO PMID:27713167
- Ptprb (protein tyrosine phosphatase, receptor type, B): disease progression, ISO PMID:32663515
- Ptprm (protein tyrosine phosphatase, receptor type, M): disease progression, ISO PMID:32663515
- Rac1 (Rac family small GTPase 1): ISO PMID:21684285; ISO PMID:23334332
- Rala (RAS like proto-oncogene A): ISO PMID:29113235
- S100a8 (S100 calcium binding protein A8): disease progression, ISO PMID:32663515
- Smad2 (SMAD family member 2): severity, ISO PMID:26908446
- Tgfb1 (transforming growth factor, beta 1): ameliorates, ISO PMID:8253361
- Tgfb2 (transforming growth factor, beta 2): ameliorates, ISO PMID:8253361
- Tgfb3 (transforming growth factor, beta 3): ameliorates, ISO PMID:8253361
- Tgfbr1 (transforming growth factor, beta receptor 1): ameliorates, ISO PMID:17297450
- Vegfd (vascular endothelial growth factor D): ISO PMID:21410412
- Vnn1 (vanin 1): disease progression, ISO PMID:32663515

Identifier: DOID:3498
Synonyms: ductal adenocarcinoma of the pancreas; pancreatic tubular adenocarcinoma; PDAC
Parent terms: is a pancreatic ductal carcinoma; is a pancreatic adenocarcinoma
Child terms with annotated genes: pancreatic adenosquamous carcinoma (1)
